Organism: Homo sapiens
Source: Gene Ontology annotations
Aspect: cellular component
Evidence codes: IBA biological aspect of ancestor; IPI physical interaction

Genes annotated directly (2):
- ITGA2B: part of, IPI PMID:15378069; IBA
- ITGB3: part of, IPI PMID:15378069

GO term: integrin alphaIIb-beta3 complex
An integrin complex that comprises one alphaIIb subunit and one beta3 subunit.
Identifier: GO:0070442
Synonyms: alphaIIb-beta3 integrin complex
Parent terms: is a integrin complex
